Tachykinin GABAergic amacrine cells, Eye
Homo sapiens, ScType database

Tissue: Eye

Expressed markers (34):
- TJP2 (tight junction protein 2)
- GNAS (GNAS complex locus)
- GRM8 (glutamate metabotropic receptor 8)
- GJD2 (gap junction protein delta 2)
- GAD2 (glutamate decarboxylase 2)
- ISL1 (ISL LIM homeobox 1)
- NEUROG2 (neurogenin 2)
- TFAP2A (transcription factor AP-2 alpha)
- C1QL2 (complement C1q like 2)
- KCNMA1 (potassium calcium-activated channel subfamily M alpha 1)
- GAD1 (glutamate decarboxylase 1)
- NR4A2 (nuclear receptor subfamily 4 group A member 2)
- FUT4 (fucosyltransferase 4)
- PCP4 (Purkinje cell protein 4)
- SLIT2 (slit guidance ligand 2)
- STX1A (syntaxin 1A)
- KCNA4 (potassium voltage-gated channel subfamily A member 4)
- PAX6 (paired box 6)
- SCGN (secretagogin, EF-hand calcium binding protein)
- PVALB (parvalbumin)
- GRM3 (glutamate metabotropic receptor 3)
- PROX1 (prospero homeobox 1)
- ZEB2 (zinc finger E-box binding homeobox 2)
- THY1 (Thy-1 cell surface antigen)
- CDH4 (cadherin 4)
- ZPF58
- VIP (vasoactive intestinal peptide)
- RELN (reelin)
- FRMPD2 (FERM and PDZ domain containing 2)
- MIP (major intrinsic protein of lens fiber)
- SEMA3D (semaphorin 3D)
- GRIK4 (glutamate ionotropic receptor kainate type subunit 4)
- CALB2 (calbindin 2)
- POU6F2 (POU class 6 homeobox 2)
